Organism: Xenopus laevis
Source: Alliance of Genome Resources disease annotations
Evidence codes: IEA electronic annotation

Associated genes (2):
- il6st.L (interleukin 6 cytokine family signal transducer L homeolog): implicated via orthology, IEA based on IL6ST (Hsa)
- il6st.S (interleukin 6 cytokine family signal transducer S homeolog): implicated via orthology, IEA based on IL6ST (Hsa)

Disease: hyper IgE recurrent infection syndrome 4
A hyper IgE syndrome that has material basis in homozygous mutation in the IL6ST gene on chromosome 5q11.
Identifier: DOID:0080596
Synonyms: HIES4
Parent terms: is a autosomal recessive disease; is a hyper IgE syndrome
